# ceramide metabolic process

Organism: Homo sapiens
Source: Harmonizome dataset GO Biological Process Annotations 2015
Set type: biological process

The chemical reactions and pathways involving ceramides, any N-acylated sphingoid. (Gene Ontology, GO_0006672)

Genes (62):
- ACER1 (alkaline ceramidase 1)
- ACER2 (alkaline ceramidase 2)
- ACER3 (alkaline ceramidase 3)
- AGK (acylglycerol kinase)
- ALDH5A1 (aldehyde dehydrogenase 5 family member A1)
- ALOX12B (arachidonate 12-lipoxygenase, 12R type)
- ALOXE3 (arachidonate epidermal lipoxygenase 3)
- ASAH1 (N-acylsphingosine amidohydrolase 1)
- ASAH2 (N-acylsphingosine amidohydrolase 2)
- B4GALNT1 (beta-1,4-N-acetyl-galactosaminyltransferase 1)
- CERK (ceramide kinase)
- CERS1 (ceramide synthase 1)
- CERS2 (ceramide synthase 2)
- CERS3 (ceramide synthase 3)
- CERS4 (ceramide synthase 4)
- CERS5 (ceramide synthase 5)
- CERS6 (ceramide synthase 6)
- CERT1 (ceramide transporter 1)
- CLN3 (CLN3 lysosomal/endosomal transmembrane protein, battenin)
- CLN6 (CLN6 transmembrane ER protein)
- CLN8 (CLN8 transmembrane ER and ERGIC protein)
- DEGS2 (delta 4-desaturase, sphingolipid 2)
- GAL3ST1 (galactose-3-O-sulfotransferase 1)
- GALC (galactosylceramidase)
- GBA1 (glucosylceramidase beta 1)
- GBA2 (glucosylceramidase beta 2)
- GBA3 (glucosylceramidase beta 3 (gene/pseudogene))
- GLA (galactosidase alpha)
- GM2A (ganglioside GM2 activator)
- HEXB (hexosaminidase subunit beta)
- HTRA2 (HtrA serine peptidase 2)
- ITGB8 (integrin subunit beta 8)
- NAGA (alpha-N-acetylgalactosaminidase)
- NEU2 (neuraminidase 2)
- NEU3 (neuraminidase 3)
- NEU4 (neuraminidase 4)
- NSMAF (neutral sphingomyelinase activation associated factor)
- ORMDL1 (ORMDL sphingolipid biosynthesis regulator 1)
- ORMDL2 (ORMDL sphingolipid biosynthesis regulator 2)
- ORMDL3 (ORMDL sphingolipid biosynthesis regulator 3)
- P2RX1 (purinergic receptor P2X 1)
- P2RX7 (purinergic receptor P2X 7)
- PLA2G15 (phospholipase A2 group XV)
- PPP2CA (protein phosphatase 2 catalytic subunit alpha)
- PPP2R1A (protein phosphatase 2 scaffold subunit Aalpha)
- SAMD8 (sterile alpha motif domain containing 8)
- SGPL1 (sphingosine-1-phosphate lyase 1)
- SMPD1 (sphingomyelin phosphodiesterase 1)
- SMPD2 (sphingomyelin phosphodiesterase 2)
- SMPD4 (sphingomyelin phosphodiesterase 4)
- SPTLC1 (serine palmitoyltransferase long chain base subunit 1)
- SPTLC2 (serine palmitoyltransferase long chain base subunit 2)
- ST3GAL5 (ST3 beta-galactoside alpha-2,3-sialyltransferase 5)
- ST6GALNAC3 (ST6 N-acetylgalactosaminide alpha-2,6-sialyltransferase 3)
- ST6GALNAC6 (ST6 N-acetylgalactosaminide alpha-2,6-sialyltransferase 6)
- ST8SIA2 (ST8 alpha-N-acetyl-neuraminide alpha-2,8-sialyltransferase 2)
- ST8SIA3 (ST8 alpha-N-acetyl-neuraminide alpha-2,8-sialyltransferase 3)
- ST8SIA4 (ST8 alpha-N-acetyl-neuraminide alpha-2,8-sialyltransferase 4)
- ST8SIA6 (ST8 alpha-N-acetyl-neuraminide alpha-2,8-sialyltransferase 6)
- TLCD3B (TLC domain containing 3B)
- UGCG (UDP-glucose ceramide glucosyltransferase)
- UGT8 (UDP glycosyltransferase 8)

Link: http://amigo.geneontology.org/amigo/term/GO:0006672
